CBLL1
Homo sapiens, Harmonizome dataset Pathway Commons Protein-Protein Interactions

Cbl proto-oncogene-like 1, E3 ubiquitin protein ligase. This gene encodes an E3 ubiquitin-ligase for the E-cadherin complex and mediates its ubiquitination, endocytosis, and degradation in the lysosomes. The encoded protein contains a RING-finger domain and is also thought to have a role in control of cell proliferation. A related pseudogene has been identified on chromosome X. Alternative splicing results in a non-coding transcript variant. [provided by RefSeq, Aug 2011] (NCBI Entrez Gene Database, 79872)

Link: http://www.ncbi.nlm.nih.gov/gene/79872
Set type: interacting protein
Association: protein-protein associations from low-throughput or high-throughput protein-protein interaction data
Measurement: association by data aggregation

Genes (17):
CDC42, CDH1, CTNNB1, CTTN, DGCR6, DOK1, ESR1, HNF4A, JUP, NRF1, RNF2, SFPQ, SRC, SUMO1, UBC, YWHAQ, YWHAZ
